glucan 1,4-alpha-glucosidase activity
Saccharomyces cerevisiae S288C, Gene Ontology annotations

Catalysis of the hydrolysis of terminal (1->4)-linked alpha-D-glucose residues successively from non-reducing ends of the chains with release of beta-D-glucose.

Identifier: GO:0004339
Synonyms: glucoamylase activity
Parent terms: is a alpha-glucosidase activity
Aspect: molecular function
Evidence codes: IDA direct assay; IEA electronic annotation; IMP mutant phenotype; RCA reviewed computational analysis

Genes annotated directly (2):
- SGA1 (glucan 1,4-alpha-glucosidase): enables, IDA PMID:2493265; IEA; RCA (part of glycogen catabolic process; occurs in cytosol; has input water; has input limit dextrin; has output D-glucopyranose); RCA (part of glycogen catabolic process; occurs in cytosol; has input glycogens; has output water; has output glycogens)
- STA1: enables, IMP PMID:31346683; IEA
